Organism: Homo sapiens
Source: miEAA, miRTarBase mature

microRNAs (21):
hsa-miR-1-3p, hsa-miR-1271-5p, hsa-miR-149-5p, hsa-miR-182-5p, hsa-miR-3064-5p, hsa-miR-3134, hsa-miR-34a-5p, hsa-miR-4257, hsa-miR-4534, hsa-miR-4641, hsa-miR-4706, hsa-miR-4734, hsa-miR-4749-5p, hsa-miR-4794, hsa-miR-6504-5p, hsa-miR-664a-5p, hsa-miR-7150, hsa-miR-744-5p, hsa-miR-8075, hsa-miR-8082, hsa-miR-96-5p

microRNA set: SH3BGRL3
